Gene list: Zearalenone
Species: Homo sapiens
Database: Harmonizome dataset CTD Gene-Chemical Interactions
Description: A macrolide comprising a fourteen-membered lactone fused to 1,3-dihydroxybenzene; a potent estrogenic metabolite produced by some Giberella species. (Chemical Entities of Biological Interest Ontology, CHEBI_10106)
Link: http://ctdbase.org/detail.go?type=chem&acc=D015025
Set type: chemical
Association: gene-chemical associations by manual literature curation
Measurement: association by literature curation

Genes (102):
PLIN1 RNH1 ACTR3 ESR2 PGR VAT1 MTHFD1L HSPB1 AIFM1 MGLL ACAT2 ADH7 UGT1A7 MAPK8 ALDOC ACSF2 UGT1A1 ETFDH HSD17B11 UQCRC2 FKBP4 ATP1A1 ATP5PB SMPDL3B IMMT
PDCD6IP PAICS TOMM70 ABCC3 PGD ABCC4 YKT6 BCL2 UGT1A9 ABCC5 ESR1 CPT2 TKT MDH2 CGA CALR CGB3 HSPA1A CCT5 SULT1E1 KRT10 IDH3A UGT1A8 TRAP1 PHB2
TALDO1 CYP1A2 ANXA3 SAMM50 CYP1A1 ABCG2 GOT2 MUC5B ALPL ANXA7 CYCS MTARC2 DPYSL2 PREP AARS1 PHB1 ABCC1 NCOA2 CASP3 AHSA1 P4HB NR1I2 DLD ABCC2 PCK2
HSPA4 SERBP1 RARS1 PHGDH PGK1 AR PARP1 CHCHD3 GPT NR4A1 DNM1L SYAP1 PDHA1 TLN1 TOMM40 CD36 CYP1B1 MUC5AC ETFB DARS1 BAX CASP9 UGT1A10 CYP19A1 GPER1
STOML2 ANXA5
